methylglyoxal biosynthetic process
Xenopus tropicalis, Gene Ontology annotations

The chemical reactions and pathways resulting in the formation of methylglyoxal, CH3-CO-CHO, the aldehyde of pyruvic acid.

Identifier: GO:0019242
Synonyms: methylglyoxal anabolism; methylglyoxal biosynthesis; methylglyoxal formation; methylglyoxal synthesis
Parent terms: is a methylglyoxal metabolic process; is a ketone biosynthetic process; is a aldehyde biosynthetic process
Aspect: biological process
Evidence codes: ISS sequence or structural similarity

Genes annotated directly (1):
- tpi1 (triosephosphate isomerase 1): acts upstream of or within, ISS
